# skin papilloma

Organism: Xenopus laevis
Source: Alliance of Genome Resources disease annotations
Evidence codes: IEA electronic annotation

A skin benign neoplasm that is composed of epithelial cells and a fibrous stalk.

Associated genes (4):
- ccl20.L (C-C motif chemokine ligand 20 L homeolog): marker via orthology, IEA based on CCL20 (Hsa)
- ccl20.S (C-C motif chemokine ligand 20 S homeolog): marker via orthology, IEA based on CCL20 (Hsa)
- tlr2.L (toll like receptor 2 L homeolog): marker via orthology, IEA based on TLR2 (Hsa)
- tlr2.S (toll like receptor 2 S homeolog): marker via orthology, IEA based on TLR2 (Hsa)

Further genes annotated to more specific terms (30):
cib1.L cib1.S ctla4.L ctla4.S cxcr4.L cxcr4.S foxp3.L foxp3.S il10.L il10.S il6.L il6.S myd88.L myd88.S pdcd1.L pdcd1.S ptpn6.L ptpn6.S rhoh.L rhoh.S serpinf1.L tgfb1.L tgfb1.S tlr3.L tlr7.L
tlr8.L tlr9.L tmc6.L tnf.L tnf.S

Identifier: DOID:3178
Synonyms: cutaneous papilloma; papilloma of skin; verruca; verrucas; wart; warts
Parent terms: is a Human papillomavirus infectious disease; is a papilloma; is a Benign Skin Neoplasms, Epithelial; is a Viral Skin Diseases
Child terms with annotated genes: WHIM syndrome 1 (2); anogenital venereal wart (27); epidermodysplasia verruciformis (5)
